Transcription: general machinery: RNA Pol II: TFIIF
Caenorhabditis elegans, WormCat

Genes (2):
- gtf-2F1 (Transcription initiation factor IIF subunit alpha)
- gtf-2F2 (General transcription factor IIF subunit 2)
